# extrinsic component of postsynaptic membrane (GO:0098890)

Organism: Mus musculus
Source: miEAA, GO Annotations indirect mature

microRNAs (27):
mmu-let-7b-5p, mmu-miR-10a-5p, mmu-miR-10b-5p, mmu-miR-136-5p, mmu-miR-149-5p, mmu-miR-17-5p, mmu-miR-1953, mmu-miR-19b-3p, mmu-miR-24-3p, mmu-miR-26a-5p, mmu-miR-297a-5p, mmu-miR-298-5p, mmu-miR-3057-3p, mmu-miR-3074-2-3p, mmu-miR-3082-5p, mmu-miR-3090-3p, mmu-miR-30e-5p, mmu-miR-3100-5p, mmu-miR-362-5p, mmu-miR-384-3p, mmu-miR-425-5p, mmu-miR-450b-3p, mmu-miR-451a, mmu-miR-5101, mmu-miR-5113,
mmu-miR-686, mmu-miR-758-3p
